Organism: Rattus norvegicus
Source: Rat Genome Database disease ontology annotations
Evidence codes: ISO sequence orthology; ISS sequence or structural similarity

Genes annotated directly (10):
- Diaph3 (diaphanous-related formin 3): ISS from MouseDO
- Kif23 (kinesin family member 23): ISO from CTD
- Cdin1 (CDAN1 interacting nuclease 1): ISO from CTD
- Sec23b (SEC23 B, COPII component): ISO from CTD PMID:19561605; ISO from ClinVar PMID:19561605
- Cdan1 (codanin 1): ISO from CTD; ISO PMID:16098079
- Klf1 (KLF transcription factor 1): ISO from CTD
- Man2a1 (mannosidase, alpha, class 2A, member 1): ISS from MouseDO
- Ube2q2 (ubiquitin conjugating enzyme E2 Q2): ISO from ClinVar PMID:25741868
- Irak4 (interleukin-1 receptor-associated kinase 4): ISO from ClinVar PMID:25741868
- Vps4a (vacuolar protein sorting 4 homolog A): ISO from ClinVar PMID:25741868

Further genes annotated to more specific terms (6):
- Cox4i2 (cytochrome c oxidase subunit 4i2)
- Gata1 (GATA binding protein 1)
- Gcdh (glutaryl-CoA dehydrogenase)
- Lpin2 (lipin 2)
- Racgap1 (Rac GTPase-activating protein 1)
- Zrsr2 (zinc finger (CCCH type), RNA binding motif and serine/arginine rich 2)

Disease: congenital dyserythropoietic anemia
A congenital hemolytic anemia characterized by ineffective erythropoiesis, and resulting from a decrease in the number of red blood cells (RBCs) in the body and a less than normal quantity of hemoglobin in the blood.
Identifier: DOID:1338
Synonyms: Congenital Dyserythropoietic Anemias; congenital dyshaematopoietic anaemia
Parent terms: is a congenital hemolytic anemia
Child terms with annotated genes: congenital dyserythropoietic anemia type IIIb (1); congenital dyserythropoietic anemia type IVb (1); Majeed syndrome (1); congenital dyserythropoietic anemia type I (2); congenital dyserythropoietic anemia type IIIa (1); congenital dyserythropoietic anemia type IVa (2); congenital dyserythropoietic anemia type II (1); X-Linked Thrombocytopenia, with or without Dyserythropoietic Anemia (2); Exocrine Pancreatic Insufficiency, Dyserythropoietic Anemia, and Calvarial Hyperostosis (1)
